GO term: rough endoplasmic reticulum lumen
Species: Homo sapiens
Database: Gene Ontology annotations
Description: The volume enclosed by the membranes of the rough endoplasmic reticulum.
Identifier: GO:0048237
Synonyms: RER lumen; rough ER lumen
Parent terms: is a endoplasmic reticulum lumen; part of rough endoplasmic reticulum
Aspect: cellular component
Evidence codes: IBA biological aspect of ancestor; IDA direct assay; IEA electronic annotation

Genes annotated directly (3):
- EDN1 (endothelin 1): located in, IEA
- LRPAP1 (LDL receptor related protein associated protein 1): is active in, IBA | located in, IDA PMID:7774585; IEA
- VTN (vitronectin): located in, IEA
